Organism: Homo sapiens
Source: Probes & Drugs

Targets (5):
- HTT (huntingtin): biochemical pActivity 4.85
- LMNA (lamin A/C): biochemical pActivity 4.45
- TGR: biochemical pActivity 5.45
- RORC (RAR related orphan receptor C): biochemical pActivity 4.65
- MAPT (microtubule associated protein tau): biochemical pActivity 4.43

Compound: Diphencyprone
